GO term: intestinal type N enteroendocrine cell differentiation
Species: Homo sapiens
Database: Gene Ontology annotations
Description: The process in which relatively unspecialized cells acquire specialized structural and/or functional features of an intestinal type N enteroendocrine cell. Intestinal type N enteroendocrine cells are found in the ileum and jejunum and secrete neurotensin.
Identifier: GO:7770024
Parent terms: is a enteroendocrine cell differentiation; is a intestinal epithelial cell differentiation
Aspect: biological process
Evidence codes: IDA direct assay; IEA electronic annotation

Genes annotated directly (1):
- ARX (aristaless related homeobox): involved in, IDA PMID:37883554; IEA
